# MP_ABNORMAL_CYSTEINE_LEVEL

Organism: Mus musculus
Source: MSigDB 2026.2.Mm, Mammalian Phenotype Ontology

anomaly in the amount of cysteine, a sulfur-containing amino acid that is propanoic acid with an amino group at position 2 and a sulfanyl group at position 3; the thiol side chain in cysteine is susceptible to oxidation to give the disulfide derivative cystine, which serves an important structural role in many proteins

Members (9):
- Shmt1 (serine hydroxymethyltransferase 1 (soluble))
- Aldh1l2 (aldehyde dehydrogenase 1 family, member L2)
- Gclm (glutamate-cysteine ligase, modifier subunit)
- Ctns (cystinosis, nephropathic)
- Cdo1 (cysteine dioxygenase 1, cytosolic)
- Cth (cystathionine gamma lyase)
- Ggt1 (gamma-glutamyltransferase 1)
- Slc38a3 (solute carrier family 38, member 3)
- Slc7a11 (solute carrier family 7 (cationic amino acid transporter, y+ system), member 11)

Exact source: MP:0030621
